Organism: Homo sapiens
Source: Harmonizome dataset GTEx Tissue-Specific Aging Signatures
Set type: tissue sample
Association: gene-tissue sample associations by differential expression of gene across tissue samples
Measurement: gene expression by RNA-seq

Increased expression (250):
PLAG1, FOXP2, ACADL, LMO3, LINC00954, CMYA5, TENM3, PTPN23-DT, SMIM1, RPL23A, TCEAL2, PCBD1, RPS3A, UFC1, RPL21, EEF1B2, RETREG1, RPL36A, RPL5, RPS17, EEF1G, RPS12, SPATS2L, BST2, RPS10,
RPL8, RPS6, RPS3, RPL7A, DMKN, RPL10A, SATB2, TOMM7, RPL26, RPL37A, COMMD6, ZMAT3, SPATA18, RPL31, NPAS3, RPL13, HINT1, RPL23, RPL14, BEX5, RPS27A, RPL36, COPS9, C19orf53, RPL17,
PCNX2, RPL10AP6, RPS21, RPS15, UBA52, RPS8, SYNE1, UQCR10, MRPL11, RPL41, RPL35, RPL32, TNFSF13, EBPL, RPL7, L3MBTL4, TMEM106C, RNF43, RPL39, IFT46, RPS16, NSA2, RPS13, RPS20, LYRM4,
OST4, ATP5PO, RPL4, COPRS, RPL37, SNRPF, PARK7, ATP5MG, POLR1E, COX7C, UQCRB, PFDN5, GAS5, CDS1, RPS4X, RPS19, COA3, RPLP1, CHCHD7, EIF3L, JHY, RPS6P10, RPL18AP3, RPL27, PRSS16,
TADA3, RPS28, RPL24, COBL, MRPL57, RPS23, NME2, CXCL14, RPL11, RPSA, EDA2R, RPS27, RPL35A, RPS9, RPL19, DUSP26, RPS18, RPL30, RPL13A, TOMM22, TOP1MT, FBXO27, CNNM1, RPS14, RPL34,
LRRN4CL, RPL27A, PKIA, MCOLN3, PAPPA, MYL3, LOC100996583, KCNJ8, DLK1, ECSIT, EPB41L3, NACA, RPL41P2, TPD52L1, RPS15A, RSPO1, RPS29, HSP90AB1, HDDC2, RPL29, LPAR3, EIF3G, RPL18A, RPS15P4, SEC14L6,
ECI2, TBCA, ADCY2, RPL36AP37, IMPDH2, RPS27AP5, UXT, LOC729998, SEM1, RPLP2, ADRA1A, ST7, CHCHD6, CETN2, CPEB1-AS1, TRIR, SF3B5, TRMT112, LTA4H, RPS5, COX7A1, RPL7AP70, RPL3, CCDC181, UBL5,
FAM184A, TPT1, EIF3H, LGALS1, RPL6, SNRPD2, RPL38, HSPB6, RAB11FIP4, EPHA5, EFS, PPP1R11, CSTB, RSL1D1, SORL1, FBL, POLR2J, CIAO2B, TPGS1, RPS11, BEX3, ZNF460-AS1, RPL5P1, RPL13AP5, RPL7AP66,
RPL4P5, CDC26, HEBP2, CYSLTR2, MEA1, SMCO4, SNX3, COX6A1, FDX2, SNHG8, URI1, ZNF676, RPL7P9, DNAH11, SYS1, BANF1, IL17D, ERICH2, EXPH5, OR8T1P, RPS10P3, OBSCN, PRDX5, RPS24, NDUFA1,
SNHG5, COL4A6, BTF3, RPS15AP19, RIC3, BCAP31, CYFIP2, RPL14P1, RPL6P27, FAM171A2, RPL8P3, MLXIPL, FAU, SLC5A8, ITM2A, MATN1, SEC11C, CLTA, CPEB1, SGSM1, SWI5, CHCHD3, RNF128, KARS1, NDUFAF8

Decreased expression (250):
GLI1 PELI1 TSPAN33 PAG1 CCNB2 GPIHBP1 PALD1 BMP3 ITGA9 PDE5A TRPC6 FBN2 MAGI1 PTCH1 GPR160 ADAMTS6 ENPP2 UNC5A CD300LG DOK6 SAMD5 PHEX PIEZO1 NDRG4 FAM78A
INHBB OAS2 SDK2 CCNI2 ASPM GRPEL2 PABPC4L RTN2 ADAMTS2 OGN NALF1 CA4 NLK FN1 TBCEL LHFPL6 STK32B STAB2 HR OR51E1 CPT1C PDE4A GRAP KCNG3 CNOT6
PPFIA3 GPC6 SLCO3A1 PPARG MBOAT2 DPH5-DT COL4A2 WSCD1 DTX1 KLHL29 KCNIP4 SEMA3G MMP15 STRIP2 DDHD1 DGKI NR5A2 GPR63 ADAMTS17 BUB1 SLCO2B1 GPR162 KCNS3 COL4A1 RASAL2
EPSTI1 DIPK1B ARRDC2 PHETA2 TMTC3 CCM2L ADAMTS12 HIP1 FAM124B FGD5 CTNNA3 NPR3 LINC01537 TNFRSF1B TIE1 LCORL DUSP6 TES IFI44L CHD5 SLC52A3 GPR137C PRDM6 MYO6 GRIK1
UNC13A SLC16A9 ADGRF5 USHBP1 NPTX2 DTL CDH2 CAMK1D INSYN2A FLT4 ABCC1 IRF8 CASZ1 THSD1 ERBIN FLI1 CLEC14A ERG DPEP1 DOCK5 CDYL2 HAUS7 PROB1 SH2D3C BTBD3
CLDN5 PEAR1 GUCY1A2 SLC22A1 GPC3 EZH2 PTPRK GPR176 GCNT2 PREX1 FSTL1 MYSM1 LGI3 CMTM8 TIAM1 ANPEP TET3 CYYR1 GIMAP8 STK10 LDB2 ADAD2 SCARF1 NETO2 RAP2A
RELN ZNF217 CYLD-AS1 FRMD3 ARHGAP31 ARHGAP27 PIK3C2B CREB1 HHEX CNTNAP3 EML4 CDH5 PTPRB ICA1 CD47 RAPGEF2 FCN3 MYO5C PIANP LDHAL6A SACK1D DACH1 LHX6 GJC1 SULT1B1
PCDH10 PIAS2 ZNF726 SH2B3 PRSS23 PTPN3 SNAI1 ISG15 GALNT18 GARRE1 WFDC1 CD2AP E2F3 KDM7A LINGO1 FRMD8 ZNF12 VWF TBC1D24 BCL11A TSPAN12 MCTP1 F2R PPP1R12B MGAT3
OLFML2A TSSK4 PAWR DSP IFI44 TRAF5 PLEKHG2 ITGB3 ZNF100 PLCB4 BCL6B TNMD MMP28 PLS1 FBXO43 ZNF736 GJA5 POU2F1 PCDH17 SORCS2 STC1 FUT1 PKD1L3 IL27RA DCAF7
ENAH LEF1 SLC16A11 PAIP1P1 DYSF LMTK1 TRIL TANC1 ENC1 ANKRD50 CD1D GIMAP6 PLEKHH1 PPP3CA CERT1 HHIP SIGLEC1 SORT1 NET1 PLEKHG1 EXOC6 FAM43A ZNF280C ADGRG1 S1PR2

Gene set: GTEx Ovary 20-29 vs 50-59
aging signature described by "GTEx [Tissue] [Background Age] vs [Sample Age]" (Genotype Tissue Expression)
